Organism: Macaca mulatta
Source: Gene Ontology annotations
Aspect: molecular function
Evidence codes: IBA biological aspect of ancestor; IEA electronic annotation

Genes annotated directly (1):
- HPDL (4-hydroxyphenylpyruvate dioxygenase like): enables, IBA; IEA

GO term: 4-hydroxymandelate synthase activity
Catalysis of the reaction: 4-hydroxyphenylpyruvate + O2 = 4-hydroxymandelate + CO2.
Identifier: GO:0050585
Parent terms: is a oxidoreductase activity, acting on single donors with incorporation of molecular oxygen, incorporation of two atoms of oxygen
